# DNA/RNA hybrid binding (GO:0071667)

Organism: Homo sapiens
Source: miEAA, GO Annotations indirect mature

microRNAs (46):
hsa-let-7a-5p, hsa-let-7b-5p, hsa-let-7c-5p, hsa-let-7d-5p, hsa-let-7e-5p, hsa-let-7f-5p, hsa-let-7g-5p, hsa-let-7i-5p, hsa-miR-1273h-5p, hsa-miR-149-3p, hsa-miR-202-3p, hsa-miR-30b-3p, hsa-miR-30c-1-3p, hsa-miR-30c-2-3p, hsa-miR-3160-3p, hsa-miR-3614-5p, hsa-miR-3689a-3p, hsa-miR-3689b-3p, hsa-miR-3689c, hsa-miR-3929, hsa-miR-4266, hsa-miR-4458, hsa-miR-4478, hsa-miR-4487, hsa-miR-4500,
hsa-miR-4695-5p, hsa-miR-4728-5p, hsa-miR-4779, hsa-miR-485-5p, hsa-miR-558, hsa-miR-6500-3p, hsa-miR-665, hsa-miR-6779-5p, hsa-miR-6780a-5p, hsa-miR-6785-5p, hsa-miR-6788-5p, hsa-miR-6799-5p, hsa-miR-6883-5p, hsa-miR-6884-5p, hsa-miR-6894-5p, hsa-miR-7106-5p, hsa-miR-7160-5p, hsa-miR-7162-3p, hsa-miR-887-5p, hsa-miR-890, hsa-miR-98-5p
